septin ring (GO:0005940)
Rattus norvegicus, miEAA, GO Annotations indirect mature

microRNAs (8):
rno-let-7d-3p, rno-miR-181b-5p, rno-miR-23a-3p, rno-miR-23b-3p, rno-miR-290, rno-miR-324-5p, rno-miR-328a-3p, rno-miR-382-5p
